# NONMMUG021421

Organism: Mus musculus
Source: miEAA, NPInter mature

microRNAs (5):
mmu-miR-200a-3p, mmu-miR-344e-3p, mmu-miR-344d-3p, mmu-miR-141-3p, mmu-miR-410-3p
